Organism: Caenorhabditis elegans
Source: Alliance of Genome Resources disease annotations
Evidence codes: IEA electronic annotation

Associated genes (1):
- nft-1 (Nitrilase homolog): implicated via orthology, IEA based on NIT1 (Hsa)

Disease: brain small vessel disease 4
A brain small vessel disease characterized by schemic and/or hemorrhagic events in the brain that result in neurologic symptoms and deficits, progressive movement disorders, gait abnormalities, dysarthria, and cognitive decline that has material basis in homozygous or compound heterozygous mutation in the NIT1 gene on chromosome 1q23.
Identifier: DOID:0061234
Synonyms: BSVD4
Parent terms: is a autosomal recessive disease; is a brain small vessel disease
